Organism: Homo sapiens
Source: ChEA3 tissue library, lung
Content: genes co-expressed with the factor in samples of this tissue

Co-expressed genes (300):
CYTIP, BTG1, PNRC1, SYTL3, HBP1, KLHL28, UBE2D3, RORA, RHOH, CCSER2, RASSF5, TERF2IP, DUSP2, PTGER4, GNA13, FGFR1OP2, CDC42SE2, SLC71A1, KMT2E, RASGRP1, TANK, RLF, ELF1, RSBN1, RAB8B,
P2RY10, PIM2, PIK3IP1, FYN, PPP3CC, ID2, AC125232.1, CREM, PRKCH, SESN1, TSC22D3, ADORA2A, SIAH2, CD96, DUSP10, FOXO1, NFATC2, SMAP2, SARAF, CREBRF, PRDM1, NFKB1, TNFRSF1B, TAP1, IL2RG,
NR3C1, CDC14A, LCP1, SLC2A3, ARHGEF3, RP11-61L23.2, DNAJB1, TIFA, FNBP1, ITPKB, PIM1, PLCL2, KLF6, GABPB1, CCNH, STK17A, IKZF1, PPP1R16B, TOMM20P2, ITM2A, DNAJB9, HLA-B, BTG3, ZC3HAV1, CNOT8,
ARID5A, CLEC2B, INPP5D, BMAL1, ZNF394, NSMCE3, MAT2B, PIK3R1, KLRB1, MORC3, IRF2, ARAP2, GNG2, MPZL3, DEDD2, GBP2, PITPNC1, CD69, ZFP36L2, ARHGAP25, CYLD, C21orf91, MSL2, TOPORS, HECA,
STAT5A, IL12RB2, IGFLR1, DEF6, PNRC2, ICOS, USPL1, TBX21, CYFIP2, HLA-A, IL21R, TRGC1, DENND1C, CXCR4, PRKCQ, AGTPBP1, IRF1, PHF1, MYLIP, DDX24, RASSF1, WTAP, LRRC8C, CEP85L, CD53,
ATF2, SH2D2A, IKZF5, RGS1, ORAI1, JMJD6, CLK1, CNBP, ITK, LPXN, SKAP1, PTPN22, ZNF410, ZNF800, MGAT4A, KBTBD2, EVI2A, GFI1, ADGRE5, PDE4B, CBLB, SNAI3, CRLF3, CYTH1, DUSP1,
TRAT1, ZNF654, JAK1, GTF2B, PTPRC, ACAP1, HLA-C, P2RY8, UBC, PARP8, KCNA3, ISG20, ANKRD37, CD247, RASAL3, NOD2, TRAF1, IL2RB, CTLA4, PHF11, TRBJ2-2, HERPUD2, ELMO2, RP11-651P23.4, RP11-75L1.2,
RUNX3, RHBDD2, BATF, TNFRSF18, RBM22, SERPINB9, ZBTB2, MAP3K8, SELENOK, RAB9A, CORO7, SLA, TRBC1, STK4, EIF4EP2, ARHGDIB, ZNF296, LY9, TREX1, IL16, MAP4K1, EOMES, ARL4C, MYNN, GPR18,
ARF6, PBX4, CD7, SELPLG, SAMSN1, CD28, NCR3, WIPF1, IRF4, SPSB3, SRGN, RP11-572P18.1, GOLGA7, RP11-705C15.2, DAZAP2, INSIG1, CENPC, PLEKHF2, SP140, LEPROTL1, ZHX2, TNFSF14, PTPN7, RAB27A, CRY1,
RNF38, IPCEF1, DDIT4, GATA3, CCDC117, BIRC3, CD5, PNPLA8, PYHIN1, CAMK4, PTPN4, APBB1IP, NELL2, GIMAP7, PPM1B, MYO1G, FGD3, FBXO34, HILPDA, NFATC1, RELB, IL10RA, PTK2B, SLAMF1, PIM3,
ZBTB1, BTN3A1, UGP2, OXNAD1, TNFSF8, MATK, ADAM8, CD40LG, FAM107B, STAT4, HSPA6, XCL1, PPP2R5C, GGNBP2, IL27RA, TAGAP, CTSW, HMGN4, RSRC2, SH2D1A, RGPD1, TMEM131L, LTA, SATB1, CRKL,
MAPRE2, SLC7A5P2, RASA2, CXCR6, TGFBR3, CLDND1, TRGV9, CD300A, SP4, ZNF14, PLEKHF1, FAS, TRIM23, CCR6, LSP1, ZNF831, CIDEB, ZMYM5, ZC3H7A, DOK2, NFIL3, TAF7, SNX20, CCDC69, GPR183

Transcription factor: GPBP1 (GC-rich promoter binding protein 1)
